oxalate metabolic process (GO:0033609)
Homo sapiens, miEAA, GO Annotations indirect mature

microRNAs (7):
hsa-miR-548s, hsa-miR-3190-5p, hsa-miR-6771-3p, hsa-miR-3926, hsa-miR-433-5p, hsa-miR-6849-3p, hsa-miR-92a-3p
